Organism: Homo sapiens
Source: Orphanet rare diseases and associated genes

Associated genes (1):
- SPG11 (SPG11 vesicle trafficking associated, spatacsin): disease-causing germline mutation(s), PMID:19105190 PMID:17322883

Disease: Autosomal recessive spastic paraplegia type 11
A complex hereditary spastic paraplegia characterized by progressive lower limbs weakness and spasticity, upper limbs weakness, dysarthria, hypomimia, sphincter disturbances, peripheral neuropathy, learning difficulties, cognitive impairment and dementia. Magnetic resonance imaging shows thin corpus callosum, cerebral atrophy, and periventricular white matter changes.
Identifier: ORPHA:2822
Parent terms: is a Pure or complex autosomal recessive spastic paraplegia; is a Rare syndromic intellectual disability without multiple congenital anomalies/dysmorphic syndrome
